regulation of blood circulation
Homo sapiens, Harmonizome dataset GO Biological Process Annotations 2023

Any process that modulates the frequency, rate or extent of blood circulation. (Gene Ontology, GO_1903522)

Link: http://amigo.geneontology.org/amigo/term/GO_1903522
Set type: biological process
Association: gene-biological process associations from curated gene annotations
Measurement: association by literature curation

Genes (35):
ACE, ACE2, ADORA3, AGER, AGT, AGTR1, BDKRB2, CACNA1H, CAMK2D, CAV3, CELF2, CYP2J2, DES, DMPK, ECE1, FOXN4, FXYD1, HSPB7, KCNE5, KCNG2, KCNIP2, KCNJ12, KCNMB2, KCNMB4, KCNQ1,
MYH6, PER2, PLN, S100A1, SRI, TBX2, TH, TMIGD3, TNNT2, TPM1
